Treatment related acute myeloid leukaemia
Homo sapiens, Enrichr library DisGeNET

Set type: genes associated with a disease
Resource: https://www.disgenet.org

Genes (55):
- CBFB (core-binding factor subunit beta)
- BRCA1 (BRCA1 DNA repair associated)
- TOP1 (DNA topoisomerase I)
- KLF1 (KLF transcription factor 1)
- DAP (death associated protein)
- GSTT1 (glutathione S-transferase theta 1)
- PCBP4 (poly(rC) binding protein 4)
- PEBP1 (phosphatidylethanolamine binding protein 1)
- MYH11 (myosin heavy chain 11)
- TP53 (tumor protein p53)
- OPN1LW (opsin 1, long wave sensitive)
- SEPTIN9
- RAF1 (Raf-1 proto-oncogene, serine/threonine kinase)
- GSTP1 (glutathione S-transferase pi 1)
- SF3B1 (splicing factor 3b subunit 1)
- LEUTX (leucine twenty homeobox)
- MLLT10 (MLLT10 histone lysine methyltransferase DOT1L cofactor)
- CREBBP (CREB binding lysine acetyltransferase)
- EIF4E (eukaryotic translation initiation factor 4E)
- CBFA2T3 (CBFA2/RUNX1 partner transcriptional co-repressor 3)
- BRCA2 (BRCA2 DNA repair associated)
- ELL (elongation factor for RNA polymerase II)
- MDM2 (MDM2 proto-oncogene)
- TAL1 (TAL bHLH transcription factor 1, erythroid differentiation factor)
- RAD51 (RAD51 recombinase)
- FANCB (FA complementation group B)
- YWHAE (tyrosine 3-monooxygenase/tryptophan 5-monooxygenase activation protein epsilon)
- SH3GL1 (SH3 domain containing GRB2 like 1, endophilin A2)
- FLT3 (fms related receptor tyrosine kinase 3)
- FN1 (fibronectin 1)
- NUP98 (nucleoporin 98 and 96 precursor)
- CD34 (CD34 molecule)
- PTPN11 (protein tyrosine phosphatase non-receptor type 11)
- HLX (H2.0 like homeobox)
- GSTM1 (glutathione S-transferase mu 1)
- EPO (erythropoietin)
- ALL1 (Leukemia, acute lymphocytic, susceptibility to, 1)
- TET2 (tet methylcytosine dioxygenase 2)
- KMT2A (lysine methyltransferase 2A)
- TOP2A (DNA topoisomerase II alpha)
- PAFAH1B1 (platelet activating factor acetylhydrolase 1b regulatory subunit 1)
- KAT6A (lysine acetyltransferase 6A)
- GAS7 (growth arrest specific 7)
- RUNX1T1 (RUNX1 partner transcriptional co-repressor 1)
- PAG1 (phosphoprotein membrane anchor with glycosphingolipid microdomains 1)
- REG1A (regenerating family member 1 alpha)
- BCR (BCR activator of RhoGEF and GTPase)
- PRG4 (proteoglycan 4)
- RUNX1 (RUNX family transcription factor 1)
- ASXL1 (ASXL transcriptional regulator 1)
- HRX (Hyperreflexia)
- SEPTIN2
- MSH2 (mutS homolog 2)
- NPM1 (nucleophosmin 1)
- ERCC2 (ERCC excision repair 2, TFIIH core complex helicase subunit)
